Bladder-myofibroblast cell
Homo sapiens, Harmonizome dataset Tabula Sapiens Gene-Cell Associations

myofibroblast cell from bladder associated with CL_0000186 (Tabula Sapiens)

Set type: cell type
Association: gene-cell type associations by differential expression of gene across cell types
Measurement: gene expression by RNA-seq

Genes (100):
TRPA1, PLAT, FOXF1, NDNF, HSD17B2, NR2F1, GDNF, LRRC3B, TCF21, DYRK3, A2M, CYGB, CHI3L2, LAMC3, FOXF2, RARRES2, SAMD11, POU6F2, ST8SIA1, EFCC1, PDE7B, ITIH5, SCUBE1, PRKAR2B, EMID1,
NOTUM, TACR3, PTCH1, FOXL1, DLL1, PHLDA1, NELL2, C1QL1, MFAP4, CSGALNACT1, P4HA3, TGFB3, NOTO, TSPAN11, SLC25A28, MAFF, VASN, PRDM8, IER3, PDIA5, IL1RAPL1, PDPN, KLF4, TIPARP, FAM163B,
LIF, CEBPB, SERTAD1, TOX2, LAYN, SLC14A1, MATN2, SPON1, PLEKHH2, PRR16, FOSB, FAM43A, LUM, ARHGAP28, MXRA5, VSTM2A, C1QTNF7, SQSTM1, PDLIM3, MAT2A, ADRA1D, ZFP36L1, SGCE, PLAGL1, REV3L,
EDAR, SMPDL3A, CEP85L, TPST1, NTF3, KCNS2, ADGRA2, RASL11A, IRF1, ID3, CD40, CDKN1C, SMIM41, CSRNP1, HAAO, CCDC71L, CDH11, NFASC, GPR85, ABCC4, CEBPD, GNAI1, ANTXR2, ZNF536, PLK3
